Relations of Saccharomyces cerevisiae MRPL39 in curated interaction databases, through Pathway Commons

MRPL39 interacts with CCR4 (BioGRID) [PMID 29158339]; COX20 (BioGRID) [PMID 27550809]; FAS1 (IntAct) [PMID 16429126]; GPT2 (IntAct) [PMID 16429126]; MRM1 (IntAct) [PMID 16429126]; MRPL1 (IntAct) [PMID 16429126]; MRPL10 (IntAct/BioGRID) [PMID 11805826, 16429126, 24675956]; MRPL13 (IntAct) [PMID 16429126, 24675956]; MRPL15 (IntAct) [PMID 16429126, 24675956]; MRPL16 (IntAct) [PMID 16429126, 24675956]; MRPL17 (IntAct) [PMID 16429126, 24675956]; MRPL20 (IntAct) [PMID 16429126, 24675956]; MRPL22 (IntAct) [PMID 16429126, 24675956]; MRPL23 (IntAct) [PMID 16429126, 24675956]; MRPL24 (IntAct) [PMID 16429126, 24675956]; MRPL27 (IntAct) [PMID 16429126, 24675956]; MRPL28 (IntAct) [PMID 16429126, 24675956]; MRPL3 (IntAct) [PMID 16429126, 24675956]; MRPL32 (IntAct) [PMID 24675956]; MRPL33 (IntAct) [PMID 24675956]; MRPL35 (IntAct) [PMID 16429126, 24675956]; MRPL36 (IntAct) [PMID 16429126, 24675956]; MRPL38 (IntAct) [PMID 24675956]; MRPL4 (IntAct) [PMID 16429126, 24675956]; MRPL40 (IntAct) [PMID 24675956].
MRPL39 interacts with MRPL44 (IntAct) [PMID 16429126]; MRPL49 (IntAct) [PMID 24675956]; MRPL50 (IntAct) [PMID 24675956]; MRPL51 (IntAct) [PMID 16429126, 24675956]; MRPL9 (IntAct/BioGRID) [PMID 11805826, 16429126, 24675956]; NAB2 (BioGRID) [PMID 19840948]; PWP1 (IntAct) [PMID 16429126]; RRP12 (IntAct) [PMID 16429126]; SHQ1 (IntAct) [PMID 16429126]; SLF1 (BioGRID) [PMID 22271760]; TPS2 (IntAct) [PMID 16429126]; TYW1 (IntAct) [PMID 16429126]; UTP20 (IntAct) [PMID 16429126]; XRN1 (IntAct) [PMID 16429126].
MRPL39 is in a complex with MRPL1 (IntAct) [PMID 14681455, 25609543, 28154081]; MRPL10 (IntAct) [PMID 14681455, 25609543, 28154081]; MRPL11 (IntAct) [PMID 14681455, 25609543, 28154081]; MRPL13 (IntAct) [PMID 14681455, 25609543, 28154081]; MRPL15 (IntAct) [PMID 14681455, 25609543, 28154081]; MRPL16 (IntAct) [PMID 14681455, 25609543, 28154081]; MRPL17 (IntAct) [PMID 14681455, 25609543, 28154081]; MRPL19 (IntAct) [PMID 14681455, 25609543, 28154081]; MRPL20 (IntAct) [PMID 14681455, 25609543, 28154081]; MRPL22 (IntAct) [PMID 14681455, 25609543, 28154081]; MRPL23 (IntAct) [PMID 14681455, 25609543, 28154081]; MRPL24 (IntAct) [PMID 14681455, 25609543, 28154081]; MRPL27 (IntAct) [PMID 14681455, 25609543, 28154081]; MRPL28 (IntAct) [PMID 14681455, 25609543, 28154081]; MRPL3 (IntAct) [PMID 14681455, 25609543, 28154081]; MRPL32 (IntAct) [PMID 14681455, 25609543, 28154081]; MRPL33 (IntAct) [PMID 14681455, 25609543, 28154081]; MRPL35 (IntAct) [PMID 14681455, 25609543, 28154081]; MRPL36 (IntAct) [PMID 14681455, 25609543, 28154081]; MRPL37 (IntAct) [PMID 14681455, 25609543, 28154081]; MRPL38 (IntAct) [PMID 14681455, 25609543, 28154081]; MRPL4 (IntAct) [PMID 14681455, 25609543, 28154081]; MRPL40 (IntAct) [PMID 14681455, 25609543, 28154081]; MRPL44 (IntAct) [PMID 14681455, 25609543, 28154081]; MRPL49 (IntAct) [PMID 14681455, 25609543, 28154081].
MRPL39 is in a complex with MRPL50 (IntAct) [PMID 14681455, 25609543, 28154081]; MRPL51 (IntAct) [PMID 14681455, 25609543, 28154081]; MRPL9 (IntAct) [PMID 14681455, 25609543, 28154081].